Set: WDR36
Species: Homo sapiens
Database: Harmonizome dataset NURSA Protein-Protein Interactions
Description: WD repeat domain 36. This gene encodes a member of the WD repeat protein family. WD repeats are minimally conserved regions of approximately 40 amino acids typically bracketed by gly-his and trp-asp (GH-WD), which may facilitate formation of heterotrimeric or multiprotein complexes. Members of this family are involved in a variety of cellular processes, including cell cycle progression, signal transduction, apoptosis, and gene regulation. Mutations in this gene have been associated with adult-onset primary open-angle glaucoma (POAG). [provided by RefSeq, Jul 2008] (NCBI Entrez Gene Database, 134430)
Link: http://www.ncbi.nlm.nih.gov/gene/134430
Set type: interacting protein
Association: protein-protein associations by co-occurrence of proteins in complexes recovered using IP-MS
Measurement: protein complex by immuno-precipitation followed by mass spectrometry

Genes (1):
- PWP2 (PWP2 small subunit processome component)
